Organism: Homo sapiens
Source: Harmonizome dataset Reactome Pathways
Set type: pathway
Association: protein-pathway associations from curated pathways
Measurement: association by literature curation

Genes (8):
- ETHE1 (ETHE1 persulfide dioxygenase)
- TST (thiosulfate sulfurtransferase)
- SUOX (sulfite oxidase)
- CDO1 (cysteine dioxygenase type 1)
- SLC25A10 (solute carrier family 25 member 10)
- CSAD (cysteine sulfinic acid decarboxylase)
- CTH (cystathionine gamma-lyase)
- SQOR (sulfide quinone oxidoreductase)

Set: Degradation of cysteine and homocysteine
Link: http://www.reactome.org/PathwayBrowser/#/R-HSA-1614558
